Disease: Autosomal recessive intermediate Charcot-Marie-Tooth disease type C
Species: Homo sapiens
Database: Orphanet rare diseases and associated genes
Description: A rare subtype of autosomal recessive intermediate Charcot-Marie-Tooth (CMT) disease characterized by childhood to adulthood-onset of progressive, moderate to severe, predominantly distal, mostly lower limb muscle weakness and atrophy, foot deformities (including pes cavus and hammer toes), absent deep tendon reflexes and distal sensory loss associated with decreased motor and sensory nerve conduction velocities and features of both demyelinating and axonal neuropathy on sural nerve biopsy.
Identifier: ORPHA:369867
Parent terms: is a Autosomal recessive intermediate Charcot-Marie-Tooth disease

Associated genes (1):
- PLEKHG5 (pleckstrin homology and RhoGEF domain containing G5): disease-causing germline mutation(s), PMID:23844677 PMID:23777631
